Organism: Homo sapiens
Source: Enrichr library lncHUB lncRNA Co-Expression
Set type: genes whose expression correlates most with the named gene across public RNA-seq samples
Resource: https://amp.pharm.mssm.edu/lnchub/

Genes (100):
ACTR3C AFF4 AGFG1 ANKRD36 ANKRD36B ANKRD36C ARHGAP29 ATP13A3 BACH1 BAZ2B BIRC6 BLID BOLL BRWD1 CACNB4 CCSER1 CD200R1L CHORDC1 CLEC5A CPD DCBLD2 DSPP FAM237B FNDC3B FSIP2
GALNTL5 GCNT7 GDAP2 GPR82 IMPG1 KANSL1L KMT2C KRABD5 LDHAL6B LPP MBD5 MMS22L MYO6 MYSM1 NAA11 NABP1 NAMPT NF1 NFKBIZ NKTR NOTCH2NLA NUFIP2 OCLM ODF2L OR13H1
OR1L4 OR2D3 POU5F2 RASA2 REL RGPD5 RGPD6 RGPD8 RGS17 SKIL SLC30A7 SLC35F5 SLC60A2 SMG1 SPDYE1 SPDYE16 SPDYE5 SPDYE9 SPINT4 SPMIP2 SUMO4 SYNE1 TAS2R13 TAS2R19 TAS2R20
TAS2R30 TAS2R31 TAS2R39 TAS2R46 TAS2R50 TEX12 TYW5 USP34 USP45 VCAN VMP1 VPS13C WDPCP WDR74 WFDC13 WSB1 ZGRF1 ZNF124 ZNF207 ZNF292 ZNF507 ZNF518A ZNF546 ZNF780B ZSCAN23

Set: LINC01966
